spermatogenic failure 20
Xenopus tropicalis, Alliance of Genome Resources disease annotations

A spermatogenic failure that is characterized by autosomal recessive inheritance of sperm flagellar morphological abnormalities that has material basis in mutation in the CFAP44 gene on chromosome 3q13.

Identifier: DOID:0070166
Synonyms: SPGF20
Parent terms: is a autosomal recessive disease; is a spermatogenic failure
Evidence codes: IEA electronic annotation

Associated genes (1):
- cfap44 (cilia and flagella associated protein 44): implicated via orthology, IEA based on CFAP44 (Hsa), Cfap44 (Mmu)
